# thyroid hormone generation

Organism: Bos taurus
Source: Gene Ontology annotations
Aspect: biological process
Evidence codes: IBA biological aspect of ancestor; IEA electronic annotation; ISS sequence or structural similarity

The formation of either of the compounds secreted by the thyroid gland, mainly thyroxine and triiodothyronine. This is achieved by the iodination and joining of tyrosine molecules to form the precursor thyroglobin, proteolysis of this precursor gives rise to the thyroid hormones.

Genes annotated directly (3):
- CPQ (carboxypeptidase Q): involved in, ISS; IBA
- TG (thyroglobulin): involved in, IBA; IEA; ISS
- CTSK (cathepsin K): involved in, IEA; ISS

Genes annotated directly: involved in, IEA (4):
- DUOX2 (dual oxidase 2)
- SLC26A7 (solute carrier family 26 member 7)
- SLC5A5 (solute carrier family 5 member 5)
- DUOX1 (dual oxidase 1)

Identifier: GO:0006590
Parent terms: is a thyroid hormone metabolic process
